Transcription factor: TEAD2 (TEA domain transcription factor 2)
Species: Homo sapiens
Database: ChEA3 tissue library, heart
Content: genes co-expressed with the factor in samples of this tissue

Co-expressed genes (300):
SMARCB1, RNPS1, CCAR2, NUP62, STRN4, RABL6, PPP1CA, CCDC97, TMEM141, LYPLA2, HDGF, PMF1, PYGO2, MPND, TELO2, SEMA4C, PPP5C, RPL35, POLDIP3, MRPS26, KIF22, TAF6L, DHX30, PUF60, DCAF15,
CXXC1, NRM, PRPF19, CD2BP2, PTOV1, PATZ1, ERF, SARS2, SAMD1, ZNF48, TIMM17B, POLD2, FIZ1, ARF5, MED22, BAG6, TAF6, UNK, PKDCC, ZNF787, NUP85, CNPY3, COQ8B, SMPD4, RPL29,
EGLN2, BANF1, ELP6, RNF5, SNRPB, ZNF511, XRCC6, BAP1, DYNC2I2, EWSR1, MCRS1, PAGR1, MRPL28, ERI3, RGL2, EFTUD2, UCK1, TECR, ATP5MC2, SHC2, SNRPA, HNRNPM, SF3A2, PPP1R26, RBM42,
MCM7, PSMC3, NR2F6, EIF3G, WDR5, INTS15, NT5C, LSM2, CIAPIN1, SRF, MACROH2A2, REXO1, RTKN, NME4, GPS1, BABAM1, ALYREF, TRABD, NT5DC2, TRIR, ZC3H3, NOSIP, NAA40, SLC5A6, QARS,
GPSM3, CDC34, DHPS, APBB1, FBXO46, MED24, HMBS, PNKP, GET4, NHP2, MVB12B, PGAP3, PTMS, JUP, MLST8, WDR18, SMG5, CPSF1, SERTAD3, DTX3, TRIM28, NELFB, RFXANK, RPL18, TUBB,
SIVA1, PPP2R5D, PDXP, H2AX, RHOT2, BAK1, TRAF2, BUD13, MED25, CALM3, OTUB1, GIGYF1, ADAT3, SART1, MTG1, CPSF7, VPS25, VPS28, LRCH4, PKN3, GTPBP3, RPA2, DHX34, C11orf98, RPS9,
HSD17B10, MVB12A, MAP2K2, PABPN1, PAK4, ADCK5, AGAP3, CHST10, TBCD, PIAS4, RPL24, GTF2H4, LIG1, THAP11, CTBP1, SGTA, PRKAR1B, BOD1, SSRP1, AGPAT1, PTDSS2, PLXNB1, PSMB6, VARS2, XAB2,
CHTF18, R3HCC1, ACD, REPIN1, SPOUT1, CHMP1A, MCM2, PRRC2A, CTDSP1, SSBP3, PMPCA, NOC2L, KIFC1, ERH, INTS11, SRSF2, FAAH, DCTPP1, EEF1G, MIIP, XKR8, MRPS34, PIN1, ZNF444, ZBED10P,
PCGF2, LMNB2, LRRC14, PBX2, PAXX, PTPA, FBL, RPL8, RUVBL1, WDR6, ZNF768, CHERP, POP7, GIT1, TMEM94, RANGRF, EBP, SSU72, AAMP, TRMU, DUS1L, MBD3, RAB11FIP3, TUBB4B, SNRPC,
TRAP1, ATXN7L3, RPL27, LRRC61, PRPF6, TCF3, UNG, SNN, GBA2, SERF1B, UBTF, MCRIP1, RNF31, RPL10A, RPS17, ZNF496, AGER, DPM2, PIGQ, TAB1, BACC1, SF3B5, DDX11, KHDRBS1, PCIF1,
XRCC3, NELFA, RPS5, MKS1, RTCB, PAFAH1B3, COMMD7, SLC25A39, ACTR1B, LSM4, NELFE, DAB2IP, PSMB4, HSPBP1, SCRIB, HEXD, COMMD4, KLHDC8B, KLHDC3, TMEM201, DRG2, E2F1, SLC35A4, TMEM9, SURF2,
ZBTB48, UBB, GLYR1, ATG4B, TOP3B, THAP4, MRPS18A, PRXL2B, TEDC2, AAAS, ELP5, MATCAP1, MRPL43, ID3, CCNJL, GMNN, EIF4H, CXXC5, PLCG1, ZNF219, RNF44, SMYD5, HNRNPA2B1, TAF1C, ARMC6
